adult (part 1 of 2)
Homo sapiens, Harmonizome dataset TISSUES Text-mining Tissue Protein Expression Evidence Scores

Fully developed and mature: GROWN-UP. (BRENDA Tissue and Enzyme Source Ontology, BTO_0001043)

Set type: tissue
Association: protein-tissue associations from automated text-mining of biomedical literature
Measurement: association by text-mining

Genes (4275):
INS, IGF1, CD4, ALB, CRP, BDNF, CD79A, NGF, POMC, LEP, GNRH1, ALPP, ALPL, ALPG, CD34, LAD1, NES, TH, HBG2, ACE, GFAP, NOTCH1, ACHE, DCX, PTH,
GCG, SOD2, PRL, RBFOX3, FOS, TGFB1, SST, LCT, IL6, GOT2, TNF, FGF2, IGFBP3, GHRH, APOE, DNAH8, ESR1, COG2, GDNF, FN1, BGLAP, AR, CAT, GLB1, TF,
NPY, GPX1, GPX4, CALCA, GPX5, NPS, GOT1, F2, TAC1, CHAT, NCAM1, NTF3, PVALB, FTL, GAD2, CASP3, ATP12A, FTH1, ATP4A, APOB, CALB1, IL1B, AFP, AKT1, HBA2,
PCNA, GHRL, TP53, FLT3, NR3C1, CRH, CSN1S1, BCHE, NGFR, SHBG, GGT1, IGF2, MYH6, REN, GJA1, MYOD1, HBA1, SYP, DNTT, SHH, THY1, GSTA1, EPGN, GSTA4, GSTA2,
GSTA3, CNTF, TNC, MGAM, TRH, MBP, HBB, VEGFA, MYOG, ASPSCR1, RTN4, CORT, CALB2, CST3, TNNT2, DECR1, SLC6A4, HBE1, CD19, FGF1, ETV3, ENO2, NPPA, TNFRSF1B, MNX1,
SCN2A, HSD3B1, IL2, ASRGL1, MS4A2, ACAN, SERPINC1, SOX2, HLA-C, BMP2, G6PD, F8, MAP2, MTHFR, FTO, IDH1, EPO, CD44, TTR, JUN, HSPA4, GAP43, VWF, ACP3, NTF4,
AVP, NOS3, IGFBP1, BAX, F3, CYP2B6, GRIN2B, PROM1, GATA4, SRY, TSPO, CYP3A4, LGALS4, CARTPT, GHR, CD38, MTOR, DMD, MAPT, FRY, GAA, PRRC2A, APOA1, RELN, GSR,
NANOG, RTN4R, NF1, SOX9, PAX6, PTCH1, PAX7, CREB1, CCK, WT1, MAG, ESR2, CD33, INSR, GAL, CD5, NPM1, PLAT, IDH2, PPIG, GAD1, PKM, ACTG1, MPO, PER1,
EGFR, DBH, DEGS1, HBD, PPARG, CP, CALM1, AMH, SULT2A1, PKLR, OLIG2, MMP9, KLF1, FUT4, CS, BMP4, CALM2, CALM3, GRIA1, ICAM1, MMD, CSF2, NEUROD1, COMT, CDH2,
MYF5, GRIN2A, PTEN, KLF4, NRG1, CNR1, PTGS2, HRAS, MB, TPM1, STAT3, F5, FMR1, RHO, FGFR1, UCP1, GLUL, TNNI3, B3GAT1, BMP7, GAST, MSTN, OPRM1, ACTB, CR1,
KDR, LPA, MMP2, ITGAM, CHRNA4, PLG, TFRC, PLN, AHR, LPL, RET, PER2, EDA, RNASEH2A, HTR1A, NDUFS4, NTS, HPR, LTF, HK1, HP, RUNX1, HLA-A, HSD11B2, IL10,
DPP4, H3-3B, H3-3A, PPY, PAX2, THPO, HPGDS, DES, CXCL12, TLR4, LRSAM1, FBXL20, DNMT3B, BIRC5, MAP1B, CD7, PDGFRA, SCN4A, LYZ, CFTR, CDKN2A, FOXL2, CABIN1, DRD2, EDN1,
SRC, PROS1, B2M, GBA1, LEPR, MC4R, HNF4A, ASCL1, NDUFS7, PKD1, OMG, TG, KITLG, ISL1, PNMT, VIP, IGFBP2, IL1A, GLI1, ADCY2, MPIG6B, GCK, CDK5, S100B, DCN,
MLX, HLA-B, BAALC, FGD1, GAPDH, COL1A2, H3-7, BCL11A, IL2RA, CCND1, GGT2P, DMPK, PDGFB, NEUROG3, ALK, AIF1, TAT, CCL2, WASF3, ADRB2, IL3, F7, IL4, STAR, SERPINE1,
MYBPC1, CD68, NT5E, SPP1, NCAN, SFTPC, SERPINA6, KNG1, MYF6, PENK, SCN8A, CTSB, APP, ERBB4, NR3C2, AQP4, PYGB, ARSA, PYGL, BSN, PAX3, INSL3, VDR, CA4, ERAS,
IL1RN, PYGM, GUSB, PGR, TRPV1, LCN2, CYP1A1, CRHR1, PTHLH, MAP4, PIWIL1, DLK1, NOG, CASQ2, DRD4, OPTN, HEXA, CSF3, ODC1, IFNA1, RETN, TPH1, FLT1, PDYN, CYP2E1,
GRM5, FGFR2, KMT2A, SMO, LAMB2, FST, AMD1, CDH1, SERPINA1, CCR5, CYP2D6, CTSL, SLC17A6, CASQ1, TGFB3, AGT, SYN1, MECOM, DCXR, FOXP2, TNR, TMEM18, DLL1, ABCB1, PYY,
CYP2D7, TRIM37, MET, MECP2, NRTN, NDUFS3, EPOR, GJD2, DNMT3A, JAK2, IGF1R, BCL2L1, ADA, GDF5, ANGPT1, RDH11, ELN, EPHB3, PFKM, OTC, RYR1, UGT1A1, TIMP1, MAOA, HFE,
SLC6A3, KLF10, FGF7, TJP1, CYP1A2, GH1, CA2, BMP2K, VCAN, SEMA3A, PIGY, EPHA4, CYP2C9, HIF1A, GPANK1, BCAN, VCAM1, MARCHF7, JAG1, CTSC, CYP2C19, CAV3, CXCL8, FOXP3, LAP3,
MYH11, DNMT1, TRAC, SMUG1, SLITRK1, NF2, FSHR, CYP19A1, LARS1, ITGA2, PPP1R12A, PPARA, MMP1, PAH, CYGB, TAL1, LGR5, SFTPB, MPL, DNM2, GJB6, ABCG2, PTPRZ1, MCM8, CDKN1C,
GJC1, SLC17A7, INHA, RUNX2, FGF23, GRP, TIMELESS, MGP, ELANE, MMP8, PTPRC, BCR, HLA-DRB1, HSP90AA1, GJB2, SMARCA2, KRT19, KRT8, RNASE3, WNT3A, SPTB, PON1, G6PC1, NEFH, TNFRSF1A,
PTPN11, MMP13, ABL1, COL2A1, BOLL, ERBB2, KRAS, SCN3A, ATP2A2, STRA8, PTN, NPPB, HTR3A, PKD1P6, SRF, FOXA2, RICTOR, MDH1, CCND2, MYEF2, DMRT1, PLA2G1B, VCL, CREM, GATA6,
MEF2C, PGF, TGFB2, HMGCR, CYP3A7, CBS, DAG1, CDK4, HBZ, F9, DICER1, ALAD, MDH2, COL1A1, ADM, AGRP, GPI, BGN, EGR1, AGTR1, FASLG, SERPINF2, HDAC9, GSK3B, SPARC,
TFE3, NEFM, CASR, RARS1, SDF4, HNF1A, LCK, TNNI1, POU5F1, ETV6, CDH5, NKX2-1, TNFRSF11B, GSTM1, HSD11B1, HCRT, APOC3, SPTA1, PRSS21, ANXA5, TERT, OR4F29, DISC1, MDM2, HLA-DQA1,
TCF7L2, KRT14, IHH, TUBA1A, BCL2, IRS1, OXTR, AHSG, PBX1, ADCYAP1, DDC, KCNJ11, GRM1, OR10T2, SOX10, PIK3C2A, KISS1R, FBN1, GALC, LATS1, NOTCH4, SMARCA4, SOST, UGT1A6, TXN,
SLC1A2, CRX, LGALS1, LST1, CD27, ADAMTS13, TLR2, LRP5, SLC2A2, ST8SIA2, PER3, GLS2, SERPINA7, DYRK1A, FGFR4, SELE, NR5A1, FOXM1, KRT7, CTLA4, NRL, PAX4, LDLR, COLQ, GRIA4,
CYB5A, LOX, HSPD1, BCS1L, MAPK3, EDNRA, NDUFB11, ALPI, FGFR3, NOTCH3, BMP6, PPT1, FLG, CASP8, HMOX1, ANGPT2, PRKAR1A, SORD, SIRT1, MDK, TBX1, ACTC1, CLU, SIX1, HOXA9,
KLK3, IRF6, TPO, UGT1A9, UTRN, NRCAM, SLC18A3, SLC2A1, NRGN, C3, GATA2, NHS, NPR1, PDX1, SMAD2, CRYGS, FZD1, KRT18, CD86, RB1, FLNA, CD24, ID2, TACR1, CTNNB1,
MN1, TAP1, SCN5A, FABP7, MBNL1, RAC1, GPHN, MAPK14, EFNB2, CD22, OCLN, UGT1A7, NOTCH2, IGHV3-9, CD40, VKORC1, KISS1, RAC3, RPS19, SOCS3, MAPK8, HMGA2, TTN, NKX2-2, GHSR,
GUCY2C, UGT1A4, SEC16B, ABO, SLC18A2, TDO2, GABBR1, ELAVL3, CCN2, UCP2, TAGLN, COPA, FER, TXNL4B, BPI, ERBB3, IGF2R, HLA-DQB1, HMX1, TYRO3, PMP22, IL7, MME, NTN1, SLC6A1,
DAZL, SHOX, ALLC, SOX6, NRAS, RER1, RAG2, MID2, CAMK2G, TIMP2, INA, FHL1, MYC, KCNAB2, NUMB, GFRA1, UGT1A5, ABCC8, CHGA, CD40LG, UGT1A8, NID1, ADRB1, ADSL, MYL1,
PTPN3, RBPJ, CYP17A1, NRP1, SCARB1, CDKN1A, NOTCH2NLA, CYP11B2, POU5F1B, HAND2, WNT5A, IVD, PIDD1, GRIN2C, CD59, RPTOR, CTSD, RPS6KB1, KCNQ1, SELL, UGT1A10, AGO2, SLC6A7, GJB1, DSPP,
HAND1, MYL2, RFXANK, GBE1, ATM, SAA1, HBEGF, NR0B1, TREH, ZHX2, CD36, SMAD4, MFF, BBS2, MYL3, PDE5A, EPHB2, VSX2, PROX1, HLA-DQB3, PSEN1, MCAM, GNRHR, CARD16, CD80,
GSTT4, EPHB4, GSTT1, PAX5, IFNG, ITGA2B, LHCGR, LMNA, VIM, SLC32A1, HES5, SI, ACO2, HSPB7, SCGB1A1, STMN2, LY96, L1CAM, CFH, HOXB7, CASP9, RBP1, DBN1, ADRB3, DKK1,
HTRA3, DIO3, NOTUM, ANPEP, SMAD3, TCF7, TCF3, BMI1, OTX2, HAS1, HPRT1, MRAP, IKZF1, ID1, PGK1, GC, FMO3, MARK3, CYCS, HOXB4, MUSK, ABAT, IL18, SELP, CTSS,
MAOB, ADORA1, CARD17P, GALT, PNPLA6, EED, NFAT5, SCARB2, CSF2RA, GRIA2, CDKN1B, CADM1, FBXW2, FUT2, RARA, TSC2, GJA5, QDPR, FLNC, LINGO1, IAPP, SLC1A3, IGFBP5, MMP3, MOG,
PRDM16, IARS1, NPHS2, NUP98, CDAN1, MGMT, MBL2, PTPRD, MYB, CD9, PTPN12, BAG2, CXCL10, RCVRN, HSD17B6, HPX, CA3, ARHGEF16, CTF1, SRCIN1, IFNA2, CKM, CYP21A2, VEGFC, GLA,
GNPDA2, BMPR2, RAG1, SEMA6C, CDX2, HCN4, HSD17B3, CYP2A6, GNAS, SAG, ADRA1D, THRA, FASN, PNP, ANK1, GSTM2, TRPC3, EFS, FXYD5, ABCB4, SLC6A2, THBD, NDUFS2, NEUROG2, FABP4,
MARK2, TMSB4X, MTR, CETP, CDC42, CA1, HGF, PRNP, FGF9, MEGF6, OR10K1, JMJD6, CHL1, MYOCD, SERPINB1, NPHS1, PARP1, CHD1L, DPT, SNRPD1, EFNB1, PLA2R1, FLT4, FBL, TYR,
MAFB, HBS1L, NUMBL, CDK2, IL5, TPMT, EEF1A1, CD48, IL7R, CD69, MEF2A, PSMA7, NKX2-5, WNT1, LDHA, PPARGC1B, MPZ, SEBOX, STAB2, FGA, LBR, SLC50A1, HNF1B, ARTN, HES2,
IGHV4-39, GRIK1, GSTP1, ZBTB16, LIG3, MYCN, DHH, FOSB, FXYD1, PRF1, CAV1, GABRA2, NELFCD, PNPLA3, ADAMTS2, HAMP, KRT5, SP7, SIX2, CLDN11, INTS11, IBSP, IMPACT, CNOT2, NTSR1,
CLOCK, ADAM33, RBP4, ID3, FBLL1, CHRFAM7A, CNP, ITGAL, HLA-DQA2, HOXD9, EVPL, SERPINB6, COMP, SUMF2, FGF8, TAS2R38, RLBP1, AQP2, AMY1C, AMY1B, SMPD1, AMY1A, HSD17B1P1, KLHL17, EZH2,
FBN2, MYRF, CST4, NPAT, ACVRL1, SUFU, HLA-DMA, SMARCB1, FMOD, ERVW-1, KCTD15, UCP3, TEF, ELP1, FBXO17, IRS2, SIK1, GRM2, SCN10A, HOXA10, AMBP, TRPC6, EIF2AK3, CRABP2, FCGRT,
MYOM2, APOA2, PHB2, CYP20A1, POLI, SOX17, AGER, CCR7, NFIX, AMY2A, OR10K2, OXT, GOLPH3, RYK, EMP1, FBXO32, DRD3, CBLIF, POLK, RYR2, KCNA4, PGD, TP73, AQP1, CKB,
GNB1, NPC1, PAM, H2AC18, H2AC19, TNFRSF19, EWSR1, CCL3, ATAD3A, LUM, DAXX, CREBBP, FGF10, FGF6, SFRP1, CALD1, EPHA5, CXCR4, TGFBR2, EN1, H2AC20, PLAU, NCR3, BMPR1A, TP63,
TET2, DPYSL3, HTT, PPARD, FOXO1, HBG1, SLC5A5, TECTA, CLPS, PITX2, ACE2, IFNB1, LRP2, CCNA2, GALK1, PLOD1, ATP11A, NPPC, RALA, BMP3, UGT1A3, GLI3, NOVA2, CRYAB, PPARGC1A,
MEN1, MYLK, HMGB1, FGF4, LDHC, ESPN, SLC17A5, RBP2, PRKN, NDN, FOXO3, WDR20, NEGR1, GLP1R, ZFPM1, SLC8A1, COX5A, ENO1, PLA2G7, PRLR, ATRX, ASXL1, SARS1, MEA1, AKR1B1,
NUTM1, MLLT1, KERA, ABCA3, SFTPD, FYN, NR6A1, PTGDS, PTER, LGALS3, LALBA, APOA5, GRM7, TLR3, ASS1, SLC5A8, NEFL, TBR1, CALR, EEF1A1P6, NCOA1, ITGB3, SLC30A10, FADS2, AMHR2,
SH2B1, FOXK1, DSE, SLC30A8, PTPA, FUS, MAF, MEIS1, HSF1, F2R, HDAC5, ATF3, CA13, RXFP2, LRP6, PPP6R3, HTRA1, FANCL, CPT2, LGALS7, PDGFRB, LAMA3, CELA3B, VLDLR, CAMP,
EFNB3, GZMB, PF4, KCNJ2, EPHB1, LMO2, MYBPC3, CACNA1S, SMAD5, POLG, ME3, ACP1, FEV, TIE1, HLA-DPB1, NOD2, CYP11B1, MYH7, TPH2, PDE4A, STX1A, OR10R2, B4GALNT2, PKD2, BCL6,
GRIN2D, IGFBP6, CDKN2B, SMTNL1, MSX1, GATA3, ENO3, PHGDH, AQP5, PPCS, GLI2, SOX11, BRCA1, SUCLG2, REL, TBP, OAT, BACE1, BAG1, LPO, HLA-DRB4, PPIF, PTF1A, HTR2A, TFPI,
EMG1, TLR9, HOXB13, TIMP3, NPAS3, TNNT3, NTRK3, SPG7, MEFV, PGRMC1, FBF1, WDFY2, CFD, FOXG1, CYP26A1, POR, RGMB, LIN28B, NFE2, DLL4, STAT5B, UCN, EBF1, ATP1A1, ATOH1,
OSM, M6PR, HEY1, SIX3, CDH13, MARCKS, PRAMEF9, TSHB, MLC1, SIX5, CD52, C5AR1, FGF5, GLS, TPM2, MKI67, CEBPD, RBM4, HOXA5, KLHL27, OCM2, FABP3, MIF, CRHR2, SOX1,
DPYSL5, PLCH2, IFITM2, NFIC, MBD1, LTA, LCAT, AIFM1, LEF1, CAST, CNTFR, CNBP, THRB, HCN1, LAX1, CFP, NANS, CELA1, PAF1, STAT1, APAF1, PNLIP, KCNA2, PDZD11, OLIG1,
LPP, SOX5, SRPX2, KCNA5, CDIPT, HCN2, LYVE1, NTRK2, DIO2, CHRNE, GHRHR, MAT1A, UCK2, GFRA2, RYR3, BSG, CD1C, DAD1, MAT2A, SEPTIN5, THBS1, FZD9, UNG, CCR2, AQP3,
MAEA, FKBP5, ACAP3, DLG4, SH2D3A, GPT, EIF4G2, ME1, ANOS1, FADS1, RAPSN, SNRPN, CENPV, HADH, BCL2L11, ACLY, PPBP, CHIT1, HDAC2, XIAP, NPRL3, FOXA1, IL13, PHF1, GAMT,
MC1R, TGFBR1, HMGA1, HSPA8, PROP1, HEXB, TES, MSH6, OCM, MUC5B, TNFRSF14, MRPS7, SDC3, HPN, WNT11, ADAR, SLC35A2, NCS1, LXN, PGC, CDK1, PDPN, SDHB, ETV5, IGFBP4,
AOX1, PIWIL4, GALNS, TNFSF11, BEST1, GET4, NOS1, GALR2, NR1H4, CHRD, KL, CXADR, ZKSCAN7, TARP, RPS6, BBOX1, BTC, MTNR1B, ADAM17, SLC17A8, MTM1, SMAD7, CELF1, LMX1B, SEPTIN1,
NR2E1, FGF21, ID4, CPS1, AGXT, VSX1, HDC, GDF9, RPIA, KAT8, APPL1, SOCS2, PTGS1, TSKU, GIP, PEBP1, MSX2, PDSS1, ST8SIA4, DSP, RASGRF1, KIT, WNT3, KIAA1549, CCNB1,
PRODH, ME2, AIRE, TRDN, UCK1, KLRB1, APOH, NFASC, EDNRB, H2AX, WNT10A, KCNC1, ANK3, UCKL1, PITX1, SOX4, TNFSF10, APC, RCAN1, PSPN, NONO, SCD, PLP1, NEO1, HLA-G,
ACKR1, THRSP, IGHV5-51, TOP1, KLRA1P, PRTN3, TBX5, NANP, ANKS1A, DLX1, BTK, CHRNA1, EPCAM, BMP1, CHST3, AAAS, WNT7A, NR1I3, DVL1, CTCF, SREBF1, CLDN5, SCN1A, LRP8, IL15,
SACS, SALL4, LIFR, MYH1, WNT10B, MEF2D, PAFAH1B1, AOC3, SGCA, GH2, GRM4, ADRA2A, MYD88, HSPA1A, FAIM2, CYP7A1, CTRL, PITX3, TXNRD2, FEN1, AURKAIP1, DDIT3, IVL, NAMPT, HLA-E,
MMP12, CSF1R, RUNX1T1, AXIN2, SLC5A7, PRDX5, FBXW7, ARHGEF1, TRPA1, CTSK, DLG1, RSPO1, PAX8, KCNK9, HGFAC, IGLV7-43, LIPC, CXCL1, ITGB1, NMT1, AXIN1, SRI, CNTN2, LGI1, SDS,
CCND3, EPHA1, CILK1, FOXK2, TNS1, GNAT3, ITGA4, TFEB, F12, GPR162, SGSH, STX2, LGMN, CYP1B1, SFTPA1, MYOC, LAMA2, HHIP, NUP214, KCNJ10, MRPL49, PDXK, GSS, SEM1, TPI1,
HAPLN4, FOXN1, SH3BP5, P2RX3, HYLS1, DCLK1, NEB, NFKBIA, AANAT, MATN1, PSENEN, SERPINA4, FZD2, MRC1, NAT2, DDX4, DLX4, LORICRIN, CASK, CRY1, HOMER1, LHX3, PTGER4, TLX3, KRT86,
FKBP4, XPA, GNAQ, CD46, HAPLN1, SPRR1A, DSCAM, TNNT1, IL11, GRIN1, TFAM, ARRB1, PGM1, SRSF1, DRD1, TNFRSF4, CSRP3, NR2E3, FSCN1, OPN4, CTSA, PTS, NKX6-1, PRKD1, CYP27B1,
CRLF1, KRT20, PC, NR2F2, MLN, VGF, GPER1, GRN, EFHD1, SERPIND1, RPE65, SIX4, GZMM, NFIA, PIWIL2, ADAM10, ATP2A1, CNTNAP2, CD6, IFI30, IFT122, GNLY, GJA4, ADCY6, NEUROG1,
COL7A1, GRB2, POU4F1, KCNA1, GRIA3, SZRD1, REV1, EPHX1, NFATC3, SLC25A19, NID2, ADAMTS5, GPC3, H1-0, SLC12A1, HAVCR1, ASMT, NIN, TSLP, MMP14, PEG3, CHRNA5, SOX13, TBX20, PPP1R14A,
IGF2BP1, CCL5, BICRA, KLRD1, ADAMTS4, ACVR1, AXL, XDH, CMA1, NPC2, NR4A2, OPN3, BECN1, PTGIR, ARSH, NANOS3, LYL1, PREB, COL18A1, CARS1, ECI1, PNMA2, KLRC1, MMUT, GK,
COL17A1, IGLV2-8, PCSK2, YWHAE, MTCH2, ERCC1, MCM6, GCLC, DCC, EXT1, CEBPB, SMN2, BPGM, AGAP3, SIRT2, NR1D1, CDKN2D, NECTIN1, MC2R, CD63, ABCC3, EMX1, HDAC1, NANOS2, PFAS,
YBX3, NMU, TOP3A, REST, EZR, TGM4, HTN3, GPX3, ASPM, POU4F2, SLC11A2, GATA1, CRYBB2, ALDH2, EFNA3, P2RX2, GRB10, ELL, CKMT2, SPRY1, MSI1, ENPP1, EPHA3, PTPN22, MBTPS1,
APOC2, OPRK1, GYPC, DRD5, ENG, CRMP1, NR1I2, COL3A1, NT5M, GAS6, UTF1, CXCL9, MAPK1, TKT, SLC25A20, PPP4C, LYPLAL1, FES, PROS2P, SDC2, ESRRA, TGIF2LX, TSPAN2, ITM2B, ETV2,
HRH1, POMP, VEGFB, A1BG, FAAH, ADH1B, SHMT2, CATSPER1, TLR1, UBR5, GFI1, IDUA, CDSN, TFAP2B, ABCB6, CAMK2B, PIGA, FLAD1, SYNPO, SP6, SRR, WRN, ARPP21, INSM2, SIX6,
GYPA, DAO, LSS, C1orf174, LHB, KCNQ2, PGAM2, IL4R, GSN, EN2, KHDRBS3, PYCR1, BNIP3, SOX8, NLGN4X, UBE2K, ETS1, EFNA5, DCLK3, JAG2, PGP, IFNL3, WNT2B, DPYSL4, STAT6,
SH2D3C, FTCD, LDHB, NDEL1, ESD, SNAP25, PTCH2, CCNA1, CLNK, MCM7, CKMT1B, HOXA4, STAT5A, YY1, ZIC1, RHD, ADK, EMX2, CFAP74, SULT1A1, CAMK4, PKHD1, CA8, TYMS, SLCO1B1,
PCDH1, USF1, FZD4, AFF1, MTRR, RGS4, DLX5, H4C13, H4C16, FGF13, CD99, FMO1, AGPS, BRCA2, MIB1, MATK, MICA, UQCC1, ITGA5, NLGN1, ESRRG, CYLD, PCDH11X, NNAT, EPHA2,
SNAP23, MLH1, CDH11, LARGE1, SYNPR, ADGRA3, PFN2, NRP2, BIN1, NOCT, ENTPD5, THBS2, TPRG1L, NR5A2, SYCP3, LMO1, ZFYVE9, NQO1, HHEX, ACADVL, TRPC1, SEPTIN6, NTRK1, SRD5A2, GRIN3A,
GCH1, ZBTB38, SIRT4, MYBPC2, ILK, FOXJ1, AVPR2, CEACAM6, PCSK9, CD58, SHC2, TIA1, CPB1, FABP9, BCDIN3D, DHX9, ADRA1A, MLANA, H4C3, H4C2, H4C1, H4C6, H4C5, H4C4, H4C12,
H4C11, H4C9, H4C8, ABCA1, H4C15, FBLIM1, H4C14, MYH9, ATAD3C, ROBO2, SHMT1, KCNH2, MIXL1, CAND2, C4A, GDF15, CNTNAP1, ADH4, NDUFA5, ACVR2A, GABRG3, SULT1E1, ZFPM2, SKP1, CRAT,
CD163, COX4I1, SLC4A4, CD81, HOXC11, HTR2C, PIK3CB, KCNIP2, SERPINE2, KRT81, ZBTB48, ATG7, YWHAQ, TNXB, DDX19B, RRM2, PLK1, ENPEP, PCSK1, CSPG5, PGLYRP1, HK2, RRBP1, HGS, LGALS3BP,
TNFRSF11A, PTPN1, PSEN2, CACNA1C, EPB41, INSIG2, YBX1, WAPL, GNA11, TREM1, APOLD1, SLC4A1, GREM2, SCP2, NOX4, CDX1, SLC12A3, GTF2I, SCG5, FSHB, SYN3, ENPP2, CCR3, PHF6, SMN1,
KRT1, RGMA, PCLAF, TLX1, IDS, PROCR, XIRP2, ZNF222, KCNK2, BANF1, NRG2, MUC2, TUBG1, GYPE, CDX4, VEGFD, LBP, NAAA, CAPNS1, TLR7, NSA2, NOS2, B3GAT2, CSTB, DCT,
CD248, HES1, CHMP2A, ROS1, EDN3, CDR1, BCO1, ELAVL4, MSH2, OR6B2, VPREB1, SOS1, ACKR5, RAB3D, HSPA9, OPTC, PHYH, STRA6, CIB1, IL6R, ARC, NPTN, SGCD, EFNA2, A4GALT,
SELENOS, PRKDC, DNMT3L, CYP4V2, PGAM1, PANX1, MX1, CDH4, BOC, ZNF804A, BMP10, ALDOA, IGFALS, NFATC1, CDK11A, SOX15, CELA2A, MC3R, ERCC2, MYL12A, PFN1, NPEPPS, MCCC1, GCGR, S100A9,
CDH6, WNT2, CPE, GNG8, NRN1, AGA, SERPING1, NT5C, UMOD, HRH2, KCNN3, RHAG, METTL13, PHF12, CYP3A5, TMEM11, HTRA2, KRT4, LBX1, FURIN, ALDH1A2, NR4A1, CLDN7, FBP1, SPTAN1,
TBPL1, SLC16A7, TNXA, CA12, TLR8, MAP1A, FAM120A, DHFR, SCN1B, HTR1B, FICD, RBP3, ATP7A, MAPK9, GALE, ADH7, TSHR, MAS1, MITF, ASPH, RDX, CEL, WNT7B, PPP1R9B, NFATC4,
AS3MT, TMSB10, LGR4, KRT15, ADO, XRCC6, YIPF1, DAND5, MBNL3, MBNL2, TBX21, BTNL2, CBL, IGLV3-9, MUC1, TDG, GPC5, PRIMA1, CBLN1, HES3, GABRD, DBT, ADAMTS3, ANXA7, CLN5,
SPSB1, LSAMP, RARRES2, MAP2K4, PIGN, FUT3, ITPR1, DYSF, TOX, ACSBG1, SP1, AFDN, BRD4, WARS1, OPA1, OR5P2, TRAPPC9, PRDX6, EPHA7, CLMP, HDAC4, FGF17, FZD7, GNA15, PHEX
